# Craniomandibular Disorders

Organism: Homo sapiens
Source: Rat Genome Database disease ontology annotations
Evidence codes: ISO sequence orthology

Diseases or disorders of the muscles of the head and neck, with special reference to the masticatory muscles. The most notable examples are TEMPOROMANDIBULAR JOINT DISORDERS and TEMPOROMANDIBULAR JOINT DYSFUNCTION SYNDROME.

Genes annotated directly (1):
- ZMPSTE24 (zinc metallopeptidase STE24): ISO PMID:19014358

Further genes annotated to more specific terms (26):
ADAMTS5 ANKH ATF6 BECN1 CASP12 COMT DDIT3 DLL4 DOCK1 EIF2AK3 ERN1 FAS FCGR3A GJA1 GRK5 GSTM1 HIF1A HSPA5 MAP1LC3A MAP1LC3B MAP4K3 MTOR MTRR RPS6 RUNX2
TNF

Identifier: DOID:9006105
Synonyms: craniomandibular disease; craniomandibular diseases; craniomandibular disorder
Parent terms: is a muscular disease; is a Mandibular Diseases
Child terms with annotated genes: craniometaphyseal dysplasia (2); Temporomandibular Joint Disorders (24)
